Disease: heart cancer
Species: Rattus norvegicus
Database: Rat Genome Database disease ontology annotations
Description: A cardiovascular cancer located in the heart.
Identifier: DOID:117
Synonyms: cardiac cancer; cardiac cancers; heart cancers; malignant cardiac tumor; malignant neoplasm of heart
Parent terms: is a cardiovascular cancer; is a thoracic cancer; is a Heart Neoplasms
Evidence codes: ISO sequence orthology

Genes annotated directly (3):
- H19 (H19 imprinted maternally expressed transcript): ameliorates, ISO PMID:30843379
- Mir130a (microRNA 130a): ameliorates, ISO PMID:30843379
- Mir17 (microRNA 17): ameliorates, ISO PMID:30843379
